# keratinocyte migration

Organism: Mus musculus
Source: Gene Ontology annotations
Aspect: biological process
Evidence codes: IDA direct assay; IEA electronic annotation; IMP mutant phenotype; ISO sequence orthology; ISS sequence or structural similarity

The directed movement of a keratinocyte, epidermal cells which synthesize keratin, from one site to another.

Genes annotated directly (6):
- Fermt1 (fermitin family member 1): involved in, ISS; IEA; ISO
- Krt16 (keratin 16): involved in, IDA PMID:11029038
- Krt2 (keratin 2): involved in, IEA; ISO
- Lrg1 (leucine-rich alpha-2-glycoprotein 1): acts upstream of, ISO
- Ltb4r2 (leukotriene B4 receptor 2): acts upstream of or within, IDA PMID:15866883
- Ppard (peroxisome proliferator activator receptor delta): acts upstream of or within, IMP PMID:11514592

Identifier: GO:0051546
Parent terms: is a epithelial cell migration
